Organism: Xenopus tropicalis
Source: Gene Ontology annotations
Aspect: biological process
Evidence codes: IBA biological aspect of ancestor

Genes annotated directly: involved in, IBA (7):
- bak1 (BCL2 antagonist/killer 1)
- bax (BCL2-associated X protein)
- bcl2 (B-cell CLL/lymphoma 2)
- bcl2l1 (BCL2 like 1)
- bcl2l2 (BCL2-like 2)
- bok (BCL2 family apoptosis regulator BOK)
- mcl1 (MCL1, BCL2 family apoptosis regulator)

GO term: extrinsic apoptotic signaling pathway in absence of ligand
The series of molecular signals in which a signal is conveyed from the cell surface to trigger the apoptotic death of a cell. The pathway starts with withdrawal of a ligand from a cell surface receptor, and ends when the execution phase of apoptosis is triggered.
Identifier: GO:0097192
Synonyms: extrinsic apoptotic signalling pathway in absence of ligand
Parent terms: is a signal transduction in absence of ligand; is a extrinsic apoptotic signaling pathway
